Organism: Mus musculus
Source: MSigDB 2026.2.Mm, GO biological process

Members (76):
Rgs2, Adrb2, Ghsr, Tacr2, Itga2, Ptger4, Chrm3, Ada, Tacr1, Npnt, Dock4, Kit, Ptgs1, Rhoa, Flt1, Chrm2, Calhm5, Prkg1, Arhgap42, Chrnb4, Calca, Adra1a, Chrna3, Atp2b1, Nmu,
Spx, Gper1, Ghrl, Stub1, Sphk1, Tbxa2r, Kcnma1, Pawr, Myocd, Lck, Ptger3, Srf, Ptafr, Oxtr, Cttn, Shc1, Ins1, Adra2a, Adra2c, Irag1, Oxt, Oxgr1, Tacr3, Prok2, Zdhhc21,
Htr7, Adra2b, Dock5, Ptger2, F2r, Tnni3, Abat, Adrb3, Edn3, Edn2, Adora2b, Gucy1a1, Atp1a2, Cald1, C3, Calcrl, Sod1, Edn1, Mylk, Setd3, Adrb1, Ins2, Cav1, Map2k1, Ptgs2,
P2rx1

Gene set: GOBP_REGULATION_OF_SMOOTH_MUSCLE_CONTRACTION
regulation of smooth muscle contraction
Exact source: GO:0006940
